Organism: Homo sapiens
Source: Harmonizome dataset NURSA Protein Complexes
Set type: protein complex
Association: protein-protein complex associations by identification of protein in complex recovered using IP-MS
Measurement: protein complex by immuno-precipitation followed by mass spectrometry

Genes (223):
TOP2B, COIL, TRIM33, CCT8, TRIM16, PDCD10, RPLP2, ELOA, CBX8, ELOB, TRIM16L, TUBA3E, NFRKB, ACTL6A, HSPA6, SUPT16H, RFC1, MSH6, H2BC10, CCT4, RPS19BP1, TCOF1, POLR1A, RCOR1, MTREX,
SEPTIN9, KDM1A, RFC5, EXOSC9, RBBP4, CHD5, POLR2H, SAMD1, ARFGAP3, PHF8, DDX5, DDX3Y, H2AC7, POLR1B, DYNLL2, CRBN, CNOT1, HSP90AB1, NIBAN2, DNAH5, RFC4, HNRNPM, NOLC1, VIM, URB1,
KPNA1, EEF2, RPLP0, HSPB1, CUX1, HDLBP, TOP1, GOLGB1, NPM1, EHMT1, KCNJ2, DEK, PWP2, EHMT2, SGCB, GTF2I, TUBB7P, HSPA1B, TOP1MT, RPS20, PTBP2, DDX52, PARP1, NUP160, EEF1A2,
PRPF3, CTBP2, KIF23, BLM, HEATR1, SMARCC2, RBBP7, LONP1, TOP2A, SCAF8, ARHGEF2, TUBB2A, HSD17B4, RPS9, MIDEAS, BRIP1, FHL3, POP1, XRCC6, TNPO2, HNRNPD, CHD7, TRIM28, SF3B2, FHL2,
DDX19A, TP53BP1, NHP2, MECOM, EEF1A1, DDX21, ZZZ3, MATR3, HCFC1, RPL11, BRCA1, DDB1, DDX17, RIF1, U2AF1, HSP90AA1, DNM2, DDX3X, MTA2, NMNAT1, PBRM1, PLEKHH2, NAT10, S100A7, SRP14,
HSPA8, TARDBP, ORC1, LMNB2, SMARCAD1, UBAP2L, GCN1, TUBB4B, SQSTM1, MAN2A2, GTF3C4, LAS1L, RPS8, TRRAP, RFC3, SMC3, RACGAP1, PCBP2, GAPDH, QSER1, PRPF19, PRRC2C, PCBP1, DSP, ZFC3H1,
EXOSC10, COPZ1, EFTUD2, SMARCA5, PRKDC, HDAC2, KCTD20, RAB33B, TRIM29, RPS12, NUMA1, SKIC3, POLDIP3, WDR36, HSPA1L, RUVBL1, EIF4A2, LMNA, RAVER1, TBL3, GIGYF2, NCOR1, RBM27, RAD50, COPA,
MAD1L1, ARHGAP45, SNRNP200, SMARCA4, WIZ, ACTG1, SF3B1, KIF20A, BBX, TUBB6, FLNA, DIDO1, CCAR2, EIF4A3, RBM25, MDC1, POLR1C, RBM28, HSPA5, POLR2L, RRN3, NACC1, HNRNPH1, MKI67, PRDX1,
NOP10, PRPF8, RUVBL2, NOP56, MAP7, ECT2, RAB1A, WDR5, S100A9, OBI1, HSP90B1, HSPA2, GATAD2B, TUBB, EBNA1BP2, LCOR, ANKHD1-EIF4EBP3, DDX39A, TUBA1C, H4C1, ELOC, HNRNPU, C4B

Set: BL2755 (LCOR)
